# lithocholylcholine

Organism: Homo sapiens
Source: Probes & Drugs

Targets (5):
- CHRM1 (cholinergic receptor muscarinic 1): antagonist; biochemical pActivity 5.57
- CHRM2 (cholinergic receptor muscarinic 2): antagonist; biochemical pActivity 5.4
- CHRM3 (cholinergic receptor muscarinic 3): antagonist; biochemical pActivity 6.0
- CHRM4 (cholinergic receptor muscarinic 4): antagonist; biochemical pActivity 5.3
- CHRM5 (cholinergic receptor muscarinic 5): antagonist; biochemical pActivity 5.2
